# dorsal prothoracic disc primordium

Organism: Drosophila melanogaster
Source: Alliance of Genome Resources curated wild-type expression

Any dorsal thoracic disc primordium (FBbt:00001653) that is part of some prothoracic segment (FBbt:00000017).

Genes expressed here (1):
- Dll (Distal-less): (extended germ band stage, protein expression) PMID:1358457

Identifier: FBbt:00001654
Parent terms: is a dorsal thoracic disc primordium; part of embryonic prothoracic segment
